metaphase/anaphase transition of mitotic cell cycle
Homo sapiens, Gene Ontology annotations

The cell cycle process in which a cell progresses from metaphase to anaphase during mitosis, triggered by the activation of the anaphase promoting complex by Cdc20/Sleepy homolog which results in the degradation of Securin.

Identifier: GO:0007091
Synonyms: metaphase/anaphase transition by anaphase-promoting complex-dependent proteasomal ubiquitin-dependent protein catabolic process; mitotic metaphase/anaphase transition
Parent terms: is a mitotic cell cycle phase transition; is a metaphase/anaphase transition of cell cycle
Aspect: biological process
Evidence codes: IBA biological aspect of ancestor; IMP mutant phenotype; TAS traceable author statement

Genes annotated directly (6):
- ANAPC1 (anaphase promoting complex subunit 1): involved in, IBA
- ANAPC2 (anaphase promoting complex subunit 2): involved in, IBA
- CDC23 (cell division cycle 23): involved in, TAS PMID:9790767
- CDC27 (cell division cycle 27): acts upstream of or within, IMP PMID:7736578 | involved in, IBA
- PLK1 (polo like kinase 1): involved in, TAS
- TACC3 (transforming acidic coiled-coil containing protein 3): involved in, IMP PMID:23532825
